Organism: Nakaseomyces glabratus CBS 138
Source: Gene Ontology annotations
Aspect: biological process
Evidence codes: IEA electronic annotation; IMP mutant phenotype

Genes annotated directly (6):
- ANP1 (Anp1p): acts upstream of or within, IMP PMID:23720756
- MNN11 (alpha-1,6-mannosyltransferase): acts upstream of or within, IMP PMID:23720756
- CAGL0M00220g: acts upstream of or within, IEA
- CAGL0L07216g: acts upstream of or within, IEA
- MNN2 (alpha-1,2-mannosyltransferase MNN2): acts upstream of or within, IMP PMID:23720756
- OCH1 (initiation-specific alpha-1,6-mannosyltransferase): acts upstream of or within, IEA

GO term: cell wall mannoprotein biosynthetic process
The chemical reactions and pathways resulting in the formation of cell wall mannoproteins, any cell wall protein that contains covalently bound mannose residues.
Identifier: GO:0000032
Synonyms: cell wall mannoprotein anabolism; cell wall mannoprotein biosynthesis; cell wall mannoprotein formation; cell wall mannoprotein synthesis
Parent terms: is a cell wall glycoprotein biosynthetic process
